Organism: Mus musculus
Source: PathWhiz, Enrichment Map gene sets
Note: members projected from human orthologs

Genes (37):
Ppat, Txn1, Ak1, Nudt5, Entpd5, Rrm1, Paics, Dguok, Itpa, Ada, Gmps, Pde4d, Gucy1a2, Entpd8, Atad1, Gda, Pfas, Nme6, Atic, Nudt2, Guk1, Adcy2, Aprt, Xdh, Prps1l1,
Nt5c2, Gart, Pnp, Hprt1, Pde10a, Ampd1, Rrm2, Gmpr, Adss2, Impdh1, Gucy1b1, Adsl

Pathway: Adenine Phosphoribosyltransferase Deficiency (APRT)
Identifier: PW000511
